Compound: PD226043
Species: Homo sapiens
Database: Probes & Drugs

Targets (5):
- ALDH1A1 (aldehyde dehydrogenase 1 family member A1): biochemical pActivity 4.65
- ALOX12 (arachidonate 12-lipoxygenase, 12S type): biochemical pActivity 4.4
- KMT2A (lysine methyltransferase 2A): biochemical pActivity 4.4
- MEN1 (menin 1): biochemical pActivity 4.4
- PTPN11 (protein tyrosine phosphatase non-receptor type 11): biochemical pActivity 5.9
